Set: voltage-gated potassium channel activity (GO:0005249)
Species: Caenorhabditis elegans
Database: WormEnrichr library GO Molecular Function 2018
Set type: genes annotated to a Gene Ontology molecular function

Genes (23):
egl-2, egl-36, exp-2, irk-1, irk-2, irk-3, kqt-1, kqt-2, kqt-3, kvs-1, kvs-2, kvs-3, kvs-4, kvs-5, shk-1, shl-1, shw-1, shw-3, slo-1, slo-2, twk-18, unc-103, unc-58
